Organism: Mus musculus
Source: Mouse Genome Informatics, Mammalian Phenotype annotations of single-gene genotypes

Genes whose perturbation gives this phenotype (15):
- Abca3 (ATP-binding cassette, sub-family A member 3): Abca3<tm1Frm>/Abca3<tm1Frm> PMID:17142808
- Atox1 (antioxidant 1 copper chaperone): Atox1<Gt(IRESBetageo)3Pgr>/Atox1<Gt(IRESBetageo)3Pgr> PMID:11391006
- Chd2 (chromodomain helicase DNA binding protein 2): Chd2<Gt(RRBO46)Byg>/Chd2<+> PMID:16810678
- Col1a1 (collagen, type I, alpha 1): Col1a1<Aga2>/Col1a1<+> PMID:22589248
- Crhr1 (corticotropin releasing hormone receptor 1): Crhr1<tm1Klee>/Crhr1<tm1Klee> PMID:9655498
- Epha3 (Eph receptor A3): Epha3<tm1Abn>/Epha3<tm1Abn> PMID:17046737
- Hspa5 (heat shock protein family A (Hsp70) member 5): Hspa5<tm1Aoe>/Hspa5<tm1Aoe> PMID:17464327
- Man1a2 (mannosidase, alpha, class 1A, member 2): Man1a2<tm1.1Ahe>/Man1a2<tm1.1Ahe> PMID:17121831
- Ntf3 (neurotrophin 3): Ntf3<tm1Par>/Ntf3<tm1Par> PMID:8841198
- Plat (plasminogen activator, tissue): Plat<tm1Mlg>/Plat<tm1Mlg> PMID:10880388
- Prdx6 (peroxiredoxin 6): Prdx6<tm1Pgn>/Prdx6<tm1Pgn> PMID:12732627
- Ptger4 (prostaglandin E receptor 4 (subtype EP4)): Ptger4<tm1Bhk>/Ptger4<tm1Bhk> PMID:9363893
- Rbpms (RNA binding protein gene with multiple splicing): Rbpms<em1Eno>/Rbpms<em1Eno> PMID:35472321
- Relb (Relb proto-oncogene, NFKB subunit): Relb<tm1Brv>/Relb<tm1Brv> PMID:7834753
- Thbs1 (thrombospondin 1): Thbs1<tm1Hyn>/Thbs1<tm1Hyn> PMID:9657149

Phenotype: pulmonary alveolar hemorrhage
bleeding into the small sac-like dilations of the distal airspace of the lung
Identifier: MP:0010909
Synonyms: alveolar bleeding; alveolar haemorrhage; alveolar hemorrhage; intra-alveolar haemorrhage; intra-alveolar hemorrhage; lung alveolar haemorrhage
Parent terms: is a lung hemorrhage
